Polyarthritis systemic
Homo sapiens, Enrichr library Rare Diseases GeneRIF ARCHS4 Predictions

Set type: genes associated with a disease
Resource: https://www.ncbi.nlm.nih.gov/gene/about-generif

Genes (200):
ACSL1 ADA2 ADAM8 ADCY7 ADGRE2 ADGRE5 ADORA2A ALOX5 AMPD3 AOAH AP5B1 APBB1IP APOBR AQP9 ARAP1 ARHGAP27 ARHGAP30 ARHGAP4 ARHGAP45 ARRB2 BCL3 C3AR1 C5AR1 CASP4 CCR1
CCR5 CD14 CD274 CD4 CD40 CD48 CD53 CD68 CDC42SE1 CEBPB CORO1A CSF2RB CSK CTSS CTSZ CYBA CYBB CYTH1 CYTH4 DHX58 DOCK2 DOK3 EFHD2 EHBP1L1 EHD1
ELF4 ELL EMILIN2 EPSTI1 EVI2B FCER1G FCGRT FERMT3 FGR FMNL1 GBP2 GMIP GNAI2 GPR132 GPR84 GPSM3 GRN HCK HCLS1 HELZ2 HK3 HLA-A HLA-B HLA-DRB1 HLA-E
ICAM1 IFI30 IFNGR2 IL10RA IL17RA IL4R IL6R IRF1 IRF5 IRF7 IRF9 ISG20 ITGAX LAPTM5 LCP1 LCP2 LGALS9 LILRA6 LILRB1 LILRB2 LILRB3 LILRB4 LITAF LRRC25 LSP1
LYN MAN2B1 MAPKAPK2 MGAT1 MOB3A MPEG1 MSC MX2 MYD88 MYO1F MYO1G MYO9B NADK NCF1 NCF1B NCF1C NCF2 NCF4 NCKAP1L NFAM1 NFKB1 NFKB2 NFKBIE NINJ1 NLRC5
NOD2 NPL OAS1 OAS2 OGFR OSCAR PARP10 PARP12 PARP14 PIK3AP1 PIK3CD PIK3R5 PILRA PLAUR PLCB2 PLEKHO1 PLEKHO2 PPM1M PPP1R18 PRKCD PTAFR PTPN6 RAPGEF1 RASSF5 RELB
RHOG RIN3 RNF19B RPS6KA1 SBNO2 SECTM1 SH3BP1 SIGLEC1 SIGLEC9 SIPA1 SIRPA SLAMF7 SLC15A3 SLC43A2 SMAP2 SPI1 SQOR STAT5A STAT6 STK40 STX11 STXBP2 TAP1 TBXAS1 TCIRG1
TFEB TGFB1 THEMIS2 TICAM1 TLR2 TLR4 TLR8 TMEM127 TNFAIP2 TNFAIP8 TNFRSF14 TNFRSF1B TNIP1 TOM1 TRAF1 TRIM25 TYMP TYROBP UNC93B1 VASP VAV1 VSIR WAS WIPF1 ZC3H12A
